Organism: Schizosaccharomyces pombe
Source: Gene Ontology annotations
Aspect: biological process
Evidence codes: IBA biological aspect of ancestor; IEA electronic annotation; NAS non-traceable author statement

Genes annotated directly (7):
- erf1 (cytoplasmic translation release factor class I eRF1): involved in, NAS PMID:19417105; IEA
- mrf1 (peptide chain release factor): involved in, IEA
- mtq1 (S-adenosylmethionine-dependent methyltransferase): involved in, IBA
- pth3 (peptide release factor): involved in, IEA
- pth4 (translation release factor): involved in, IEA
- rli1 (Fe-sulfur ATPase Rli1): involved in, IBA
- sup35 (eRF3-like class 2 translation release factor sup35): involved in, NAS PMID:19417105; IEA; IBA

Complexes and other annotated entities (1):
- ERF1-ERF3 translation termination complex: involved in, NAS PMID:19417105

Further genes annotated to more specific terms (7):
- dom34 (translation release factor eRF1 family protein)
- hbs1 (translation release factor complex GTPase subunit)
- rrf1
- jmj1 (histone demethylase Jmj1)
- mtq2 (eRF1 methyltransferase Mtq2)
- tif51 (translation elongation factor eIF5A)
- tif512

GO term: translational termination
The process resulting in the release of a polypeptide chain from the ribosome, usually in response to a termination codon (UAA, UAG, or UGA in the universal genetic code).
Identifier: GO:0006415
Synonyms: translation termination; translational complex disassembly
Parent terms: is a protein-containing complex disassembly; part of translation
Child terms with annotated genes: cytoplasmic translational termination (8); mitochondrial translational termination (5)
